# RNF19B

Organism: Homo sapiens
Source: miEAA, miRTarBase mature

microRNAs (97):
hsa-miR-6848-3p, hsa-miR-6511b-5p, hsa-miR-5589-5p, hsa-miR-520d-3p, hsa-miR-335-5p, hsa-miR-106b-5p, hsa-miR-93-5p, hsa-miR-6843-3p, hsa-miR-516a-5p, hsa-miR-3652, hsa-miR-483-5p, hsa-miR-3665, hsa-miR-640, hsa-miR-3152-5p, hsa-miR-520g-3p, hsa-miR-1303, hsa-miR-5693, hsa-miR-6819-3p, hsa-miR-1304-3p, hsa-miR-17-5p, hsa-miR-122-3p, hsa-miR-20b-5p, hsa-miR-6878-3p, hsa-miR-212-5p, hsa-miR-6752-3p,
hsa-miR-372-3p, hsa-miR-4722-3p, hsa-miR-619-5p, hsa-miR-764, hsa-miR-193b-5p, hsa-miR-302d-3p, hsa-miR-657, hsa-miR-20a-5p, hsa-miR-3135b, hsa-miR-4772-3p, hsa-miR-5698, hsa-miR-520a-3p, hsa-miR-520c-3p, hsa-miR-1251-3p, hsa-miR-3155a, hsa-miR-302a-3p, hsa-miR-504-3p, hsa-miR-520e-3p, hsa-miR-6778-3p, hsa-miR-6736-3p, hsa-miR-373-3p, hsa-miR-3152-3p, hsa-miR-3923, hsa-miR-143-5p, hsa-miR-6836-3p,
hsa-miR-6802-3p, hsa-miR-302c-3p, hsa-miR-520h, hsa-miR-4774-3p, hsa-miR-3155b, hsa-miR-4279, hsa-miR-6890-3p, hsa-miR-6744-3p, hsa-miR-519d-3p, hsa-miR-302e, hsa-miR-106a-5p, hsa-miR-6832-5p, hsa-miR-6499-3p, hsa-miR-5001-3p, hsa-miR-3934-5p, hsa-miR-216a-5p, hsa-miR-5089-5p, hsa-miR-6780a-3p, hsa-miR-512-3p, hsa-miR-2276-3p, hsa-miR-1976, hsa-miR-526b-3p, hsa-miR-6811-5p, hsa-miR-3663-5p, hsa-miR-146a-3p,
hsa-miR-125a-3p, hsa-miR-6747-3p, hsa-miR-6829-3p, hsa-miR-6787-3p, hsa-miR-6506-5p, hsa-miR-122-5p, hsa-miR-150-5p, hsa-miR-6722-5p, hsa-miR-4731-5p, hsa-miR-4444, hsa-miR-6727-3p, hsa-miR-186-3p, hsa-miR-4430, hsa-miR-484, hsa-miR-6791-3p, hsa-miR-2355-5p, hsa-miR-411-5p, hsa-miR-520b-3p, hsa-miR-6877-3p, hsa-miR-4757-5p, hsa-miR-302b-3p, hsa-miR-4662a-5p
